# HP_POSTNATAL_GROWTH_RETARDATION

Organism: Homo sapiens
Source: MSigDB 2026.2.Hs, Human Phenotype Ontology

Postnatal growth retardation. Slow or limited growth after birth. [https://orcid.org/0000-0002-6410-0882]

Members (281):
ACTB, ADAMTS2, ADAMTS3, ADAMTSL2, AKR1D1, ALDH18A1, ANKRD17, ANKRD55, ARG1, ARID1A, ARID1B, ARID2, ARSL, ATP6V0A2, ATP6V1A, ATP6V1B1, ATP6V1E1, ATP9A, ATR, ATRX, B3GALT6, B3GLCT, BLM, BNIP1, BRAF,
BRD4, BRIP1, BUB1B, CACHD1, CACNA1C, CASK, CBL, CCBE1, CCDC22, CCT3, CD247, CDAN1, CDC42, CDK10, CDK4, CDKN1C, CEP295, CHD1, CHD7, CKAP2L, COG1, COG4, COG7, COLEC10, COLEC11,
COQ7, COX18, CPLX1, CREBBP, CTBP1, CTC1, CTNNB1, CUL7, CYP11B2, CYP27B1, CYP2R1, DBR1, DCX, DDX11, DDX3X, DHODH, DLK1, DMXL2, DNAJC19, DOCK11, DPF2, DPYSL5, DYM, EBF3, EBP,
ELAC2, ELN, EMG1, EP300, EPB41, EPG5, ERCC4, ERCC6, ERCC8, ESCO2, FAM111A, FAT4, FBLN5, FGFRL1, FIG4, FLNA, FLNC, FOSL2, FOXP2, FRA10AC1, GATA3, GHSR, GINS1, GJB2, GJB6,
GLI2, GM2A, GNA11, GNPTAB, GRB10, GUSB, GYPC, H19, HDAC8, HLA-DQA1, HLA-DQB1, HMBS, HMGA2, HYMAI, IARS1, IGF1, IGF2, IGFALS, IL2RA, IL2RB, INSR, KCNJ6, KDM6A, KIF15, KIF20A,
KIF7, KMT2A, KMT2D, KRAS, LARP7, LETM1, LHX4, LMNA, LRRC7, LZTR1, MAF, MAP2K1, MASP1, MAU2, MBD5, MCCC1, MCM4, MCTP2, MDGA2, MEG3, MGAT2, MRAS, MTRR, MTX2, MYCN,
MYH3, MYPN, NAA10, NAE1, NALCN, NBAS, NDC1, NDE1, NEK8, NEXMIF, NHEJ1, NIN, NIPBL, NKX2-5, NRAS, NSD1, NSD2, NSUN2, OCRL, OTX2, PALB2, PAM16, PAPPA2, PCNT, PCYT1A,
PDE4D, PHKB, PHKG2, PIEZO2, PLAG1, PLAGL1, PLCB4, PLOD3, POU1F1, POU3F4, PPP1R15B, PRIM1, PRKAR1A, PSMC3, PSPH, PTPN11, PTPN2, PTPN22, PTRH2, PYGL, RAB18, RAB3GAP2, RAD21, RAF1, RASA2,
RBMX, RECQL4, RERE, RFXAP, RIT1, RNF31, RNPC3, RNU4ATAC, RNU6ATAC, ROBO1, RPL10, RPL13, RPS6KA3, RRAS, RRAS2, RTEL1, RTL1, RYR1, SALL4, SATB2, SCUBE3, SEC24D, SEMA3E, SEPHS1, SETBP1,
SHPK, SIN3A, SIX6, SLC19A1, SLC2A1, SLC2A2, SLC4A2, SLC5A2, SLC9A3, SMARCA4, SMARCB1, SMARCC2, SMARCD1, SMARCE1, SMC1A, SMC3, SMOC1, SMPD1, SNRPB, SOS1, SOS2, SOX11, SOX2, SOX4, SPRED2,
SPTA1, SPTB, STAT4, STAT5B, SV2A, SYNE1, TAF1, TAFAZZIN, TBC1D20, TBCE, TBXAS1, TCEAL1, TCF4, TFAP2A, TGDS, THRB, TMCO1, TNNI3, TNNT2, TOMM7, TRAPPC2, TRMT10A, TSHB, TUBB3, UFSP2,
UQCC3, VAC14, VPS35L, WASHC5, WFS1, XYLT1

Exact source: HP:0008897
